congenital myopathy 1A
Rattus norvegicus, Rat Genome Database disease ontology annotations

A congenital myopathy that is characterized by muscle weakness primarily affecting the proximal muscles of the lower limbs beginning in infancy or early childhood, although later onset of symptoms has been reported and that has material basis in heterozygous mutation in the ryanodine receptor-1 gene (RYR1) on chromosome 19q13. Heterozygous mutation in the RYR1 gene also causes susceptibility to malignant hyperthermia-1 (MHS1), patients with CMYP1A are at risk for MHS. Biallelic mutations in the RYR1 gene cause autosomal recessive CMYP1B, which shows overlapping features, but is typically more severe.

Identifier: DOID:3529
Synonyms: autosomal dominant congenital myopathy 1A; CCD; CCO; central core disease; central core disease of muscle; central core diseases
Parent terms: is a autosomal dominant disease; is a autosomal recessive disease; is a congenital myopathy
Evidence codes: ISO sequence orthology; ISS sequence or structural similarity

Genes annotated directly (7):
- Cyb5r3 (cytochrome b5 reductase 3): ISO from ClinVar PMID:11159544
- Atp13a4 (ATPase 13A4): ISO from ClinVar PMID:25741868
- Myh7 (myosin heavy chain 7): ISO from ClinVar PMID:15358028
- Ryr1 (ryanodine receptor 1): ISO from ClinVar PMID:10051009; ISO from CTD PMID:14570802; ISO from ClinVar PMID:29629541; 3 more | susceptibility, ISO from OMIM
- Mefv (MEFV innate immunity regulator, pyrin): ISO from ClinVar PMID:25741868
- Pole (DNA polymerase epsilon, catalytic subunit): ISO from ClinVar PMID:24033266
- Actn2 (actinin alpha 2): ISO from ClinVar PMID:25741868
